Cell type: Thex_445, allen brain
Species: Homo sapiens
Database: Human Reference Atlas ASCT+B tables
Located in: thalamus
Organ: allen brain
References: Siletti, Kimberly et al. 2022. "Transcriptomic diversity of cell types across the adult human brain." bioRxiv. https://doi.org/10.1101/2022.10.12.511898; https://doi.org/10.1101/2022.10.12.511898

Gene markers (3):
- KCNH8 (potassium voltage-gated channel subfamily H member 8)
- MAP3K20 (mitogen-activated protein kinase kinase kinase 20)
- RP11-354K4.2
